Organism: Rattus norvegicus
Source: Rat Genome Database disease ontology annotations
Evidence codes: ISO sequence orthology

Genes annotated directly (1):
- Alpk3 (alpha-kinase 3): ISO from OMIM; ISO from ClinVar PMID:16199547

Disease: hypertrophic cardiomyopathy 27
A familial hypertrophic cardiomyopathy characterized by biventricular involvement and atypical distribution of hypertrophy that has material basis in homozygous or compound heterozygous mutation in the ALPK3 gene on chromosome 15q25.3.
Identifier: DOID:0061102
Synonyms: CMH27; familial hypertrophic cardiomyopathy 27
Parent terms: is a autosomal recessive disease; is a familial hypertrophic cardiomyopathy
